# ZBTB1 (zinc finger and BTB domain containing 1)

Organism: Homo sapiens
Source: TransmiR v3, ChIP-seq

Level 1: binding at a predicted promoter (9):
hsa-mir-6724-1, hsa-mir-422a, hsa-mir-7-3, hsa-mir-12136, hsa-mir-4793, hsa-mir-8089, hsa-mir-3648-1, hsa-mir-6724-3, hsa-mir-10401

Level 2: binding at a promoter supported by high-throughput data (4):
- hsa-mir-4485
- hsa-mir-5006
- hsa-mir-548b
- hsa-mir-6817
